Organism: Homo sapiens
Source: Enrichr library DisGeNET
Set type: genes associated with a disease
Resource: https://www.disgenet.org

Genes (10):
ERVW-1, ESCO2, GZMB, IFNA13, IL18, MYD88, PRF1, TLR4, TLR7, TLR9

Gene set: Ectromelia
